electron transport chain
Sus scrofa, Gene Ontology annotations

A process in which a series of electron carriers operate together to transfer electrons from donors to any of several different terminal electron acceptors.

Identifier: GO:0022900
Parent terms: is a generation of precursor metabolites and energy
Child terms with annotated genes: respiratory electron transport chain (88); P450-containing electron transport chain (2)
Aspect: biological process
Evidence codes: IBA biological aspect of ancestor; IDA direct assay; IEA electronic annotation

Genes annotated directly (2):
- ETFDH (electron transfer flavoprotein dehydrogenase): involved in, IDA PMID:1332770; IEA; IBA
- FDX1 (ferredoxin 1): involved in, IBA

Genes annotated directly: involved in, IEA (10):
NDOR1, CYTB, POR, SDHA, COX2, WDR93, NDUFB3, A0A8W4FJ79, NDUFS4, ENOX2

Further genes annotated to more specific terms (84):
COX5B, COX1, COX4I2, UQCRFS1, SDHC, COX7C, AIFM2, ND4L, A0A8W4F9M6, A0A8W4F7P5, NDUFB6, COX7B2, A0A4X1UTD2, COX6C, F1RHI4, COX7B, A0A8W4F6I5, A0A8W4FJH2, NDUFC2, COX7A2L, ETFB, CYCS, NDUFB8, I3L7G3, UQCRQ,
ND3, A0A287AX33, UQCR10, COX5A, ND2, UQCC3, PINK1, NDUFS6, NDUFA5, NDUFB9, A0A4X1VN62, A0A286ZQJ2, A0A8W4FKW4, COX8B, A0A8W4F6P1, ND6, NDUFV1, NDUFV3, NDUFA10, COX3, COX6A2, COX6A1, A0A8W4FGL8, COX4I1, LOC100621347,
UQCRH, SDHAF2, NDUFB2, NDUFV2, NDUFA11, A0A8W4FNI8, UQCRB, I3LCB9, CYC1, LOC100522842, A0A5G2RCF3, SDHB, FDX2, LOC100519295, NDUFS3, A0A286ZVX2, PPARGC1A, A0A8W4FDZ8, ND5, ND4, NDUFA7, VPS54, A0A8W4FK40, A0A4X1TZ73, COX8C,
COX8A, COX7A1, NDUFA8, A0A8W4FNT0, SDHD, A0A287BND8, NDUFS1, ND1, UQCR11
